# Nucleolar part

Organism: Homo sapiens
Source: Enrichr library Jensen COMPARTMENTS
Set type: proteins located in a subcellular compartment
Resource: http://compartments.jensenlab.org/

Genes (59):
BOP1, CDKN2AIP, CLEC3B, DKC1, EIF3L, FBL, GAR1, HEATR1, IMP3, IMP4, MPHOSPH10, NHP2, NOL11, NOL6, NOP10, NOP56, NOP58, PES1, POLR1A, POLR1B, POLR1C, POLR1D, POLR1E, POLR1F, POLR1G,
POLR1H, POLR2E, POLR2F, POLR2H, POLR2K, POLR2L, POP1, POP4, POP5, POP7, PWP2, RPP21, RPP30, RPP38, RPP40, RRP7A, RRP9, SIRT7, SNU13, SUMO1, SURF6, TAF1A, TAF1B, TAF1C, TAF1D,
TBL3, UBTF, UTP15, UTP4, UTP6, WDR12, WDR3, WDR37, WDR43
